Set: Intestinal Pseudoobstruction
Species: Homo sapiens
Database: Enrichr library GeDiPNet 2023
Set type: genes associated with a disease
Resource: http://gedipnet.bicnirrh.res.in/

Genes (15):
- ACTG2 (actin gamma 2, smooth muscle)
- IDS (iduronate 2-sulfatase)
- KRAS (KRas proto-oncogene, GTPase)
- BRCA2 (BRCA2 DNA repair associated)
- CLMP (CXADR like cell adhesion molecule)
- PALB2 (partner and localizer of BRCA2)
- PALLD (palladin, cytoskeletal associated protein)
- RAD21 (RAD21 cohesin complex component)
- FLNA (filamin A)
- BRCA1 (BRCA1 DNA repair associated)
- TP53 (tumor protein p53)
- CDKN2A (cyclin dependent kinase inhibitor 2A)
- TWNK (twinkle mtDNA helicase)
- SMAD4 (SMAD family member 4)
- POLG (DNA polymerase gamma, catalytic subunit)
